# Ku70:Ku80 complex

Organism: Arabidopsis thaliana
Source: Gene Ontology annotations
Aspect: cellular component
Evidence codes: IBA biological aspect of ancestor; IEA electronic annotation

Heterodimeric protein complex composed of a 70 kDa and a 80 kDa subunit, binds DNA through a channel formed by the heterodimer. Functions in DNA double stranded break repair, chromosome maintenance, transcription regulation, V(D)J recombination, and activation of DNA-PK.

Genes annotated directly (2):
- KU70 (ATP-dependent DNA helicase 2 subunit Ku70-like protein): part of, IEA; IBA
- KU80 (Ku80 family protein): part of, IEA; IBA

Identifier: GO:0043564
Synonyms: Ku70:Ku80 heterodimer
Parent terms: is a nuclear protein-containing complex
